# regulation of seed maturation

Organism: Arabidopsis thaliana
Source: Gene Ontology annotations
Aspect: biological process
Evidence codes: IMP mutant phenotype

Any process that modulates the frequency, rate or extent of seed maturation.

Genes annotated directly (3):
- DCL1 (dicer-like 1): acts upstream of or within, IMP PMID:21330492
- ERD10 (Dehydrin family protein): involved in, IMP PMID:20054552
- MYB118 (myb domain protein 118): involved in, IMP PMID:19066902

Further genes annotated to more specific terms (22):
- GAI (GRAS family transcription factor family protein)
- BZO2H1 (bZIP transcription factor family protein)
- DRT111 (D111/G-patch domain-containing protein)
- PDF2
- AT3G27490 (Cysteine/Histidine-rich C1 domain family protein)
- RGL1 (RGA-like 1)
- RGL3 (RGA-like protein 3)
- ET2 (effector of transcription2)
- DOG1 (delay of germination 1)
- HAI2 (highly ABA-induced PP2C protein 2)
- MYB96 (myb domain protein 96)
- ATML1 (Homeobox-leucine zipper family protein / lipid-binding START domain-containing protein)
- PUM9 (pumilio 9)
- RGL2 (RGA-like 2)
- RGA1 (GRAS family transcription factor family protein)
- AT5G56770 (transcription repressor-like protein)
- AGL15 (AGAMOUS-like 15)
- BZIP53 (basic region/leucine zipper motif 53)
- LIP1
- AGP30 (arabinogalactan protein 30)
- BZIP25 (basic leucine zipper 25)
- AT4G11040 (Protein phosphatase 2C family protein)

Identifier: GO:2000034
Parent terms: is a regulation of seed development
Regulates: regulates seed maturation
Child terms with annotated genes: regulation of seed dormancy process (18); negative regulation of seed maturation (2); positive regulation of seed maturation (4)
